Transcription factor: SNAI2 (snail family transcriptional repressor 2)
Species: Homo sapiens
Database: TransmiR v3, ChIP-seq

Level 1: binding at a predicted promoter (369):
hsa-mir-551b, hsa-mir-181b-2, hsa-mir-6133, hsa-mir-6865, hsa-mir-4722, hsa-mir-9986, hsa-mir-7976, hsa-mir-4644, hsa-mir-4775, hsa-mir-10399, hsa-mir-3613, hsa-mir-149, hsa-mir-614, hsa-mir-10396a, hsa-mir-3183, hsa-mir-4458, hsa-mir-12132, hsa-mir-3649, hsa-mir-4641, hsa-mir-938, hsa-mir-6821, hsa-mir-6762, hsa-mir-338, hsa-mir-301b, hsa-mir-3150b,
hsa-mir-6789, hsa-mir-937, hsa-mir-6879, hsa-mir-583, hsa-mir-1260b, hsa-mir-1288, hsa-mir-1302-2, hsa-mir-9899, hsa-mir-5692c-2, hsa-mir-6077, hsa-mir-4786, hsa-mir-575, hsa-mir-10397, hsa-mir-606, hsa-mir-103a-1, hsa-mir-10a, hsa-mir-9903, hsa-mir-342, hsa-mir-16-2, hsa-mir-6805, hsa-mir-16-1, hsa-mir-490, hsa-mir-5703, hsa-mir-3192, hsa-mir-4425,
hsa-mir-548v, hsa-mir-4710, hsa-mir-3187, hsa-mir-4669, hsa-mir-6510, hsa-mir-6080, hsa-mir-4794, hsa-mir-6837, hsa-mir-4684, hsa-mir-744, hsa-mir-4751, hsa-mir-181c, hsa-mir-4633, hsa-mir-101-2, hsa-mir-452, hsa-mir-676, hsa-mir-548av, hsa-mir-4690, hsa-mir-6859-2, hsa-mir-2467, hsa-mir-4714, hsa-mir-648, hsa-mir-5571, hsa-mir-6742, hsa-mir-335,
hsa-mir-6862-1, hsa-mir-8086, hsa-mir-4720, hsa-mir-1296, hsa-mir-4506, hsa-mir-6787, hsa-mir-185, hsa-mir-4517, hsa-mir-6815, hsa-mir-193b, hsa-mir-1304, hsa-mir-6861, hsa-mir-33b, hsa-mir-548b, hsa-mir-10401, hsa-mir-1843, hsa-mir-571, hsa-mir-1226, hsa-mir-6825, hsa-mir-1302-10, hsa-mir-3138, hsa-mir-6772, hsa-mir-3166, hsa-mir-548ak, hsa-mir-5008,
hsa-mir-2276, hsa-mir-5680, hsa-mir-3178, hsa-mir-3121, hsa-mir-6848, hsa-mir-4486, hsa-mir-4730, hsa-let-7a-1, hsa-mir-570, hsa-mir-6734, hsa-mir-6829, hsa-mir-10522, hsa-mir-5087, hsa-mir-8075, hsa-mir-26b, hsa-mir-643, hsa-mir-4314, hsa-mir-218-1, hsa-mir-107, hsa-mir-7-3, hsa-mir-3202-1, hsa-mir-8077, hsa-mir-7846, hsa-mir-1303, hsa-mir-9851,
hsa-mir-1250, hsa-mir-3160-1, hsa-mir-548j, hsa-mir-6827, hsa-let-7d, hsa-mir-4477a, hsa-mir-4531, hsa-mir-4285, hsa-mir-12128, hsa-mir-4763, hsa-mir-4326, hsa-mir-4436b-1, hsa-mir-7112, hsa-mir-4674, hsa-mir-4505, hsa-mir-3143, hsa-mir-3137, hsa-mir-1229, hsa-mir-3199-2, hsa-mir-345, hsa-mir-3648-1, hsa-mir-1825, hsa-mir-10396b, hsa-mir-3199-1, hsa-mir-4804,
hsa-mir-3934, hsa-mir-4688, hsa-mir-3919, hsa-mir-181d, hsa-mir-4760, hsa-mir-4774, hsa-mir-10400, hsa-mir-9902-1, hsa-mir-12127, hsa-mir-124-3, hsa-mir-1267, hsa-mir-4440, hsa-mir-129-2, hsa-mir-5699, hsa-mir-4803, hsa-mir-3139, hsa-mir-4444-1, hsa-mir-8076, hsa-mir-4796, hsa-mir-190a, hsa-mir-939, hsa-mir-548s, hsa-mir-1537, hsa-mir-4441, hsa-mir-6726,
hsa-mir-5700, hsa-mir-7704, hsa-let-7b, hsa-mir-4668, hsa-mir-6866, hsa-mir-12136, hsa-mir-4802, hsa-mir-9898, hsa-mir-6724-2, hsa-mir-3174, hsa-mir-3159, hsa-mir-564, hsa-mir-596, hsa-mir-604, hsa-mir-6799, hsa-let-7f-1, hsa-mir-1470, hsa-mir-365a, hsa-mir-6784, hsa-mir-1276, hsa-mir-3909, hsa-mir-12121, hsa-mir-4640, hsa-mir-32, hsa-let-7a-3,
hsa-mir-6724-3, hsa-mir-224, hsa-mir-4435-1, hsa-mir-6759, hsa-mir-3198-1, hsa-mir-4418, hsa-mir-4480, hsa-mir-6819, hsa-mir-5194, hsa-mir-130b, hsa-mir-34a, hsa-mir-7161, hsa-mir-3195, hsa-mir-29c, hsa-mir-548aa-2, hsa-mir-1180, hsa-mir-4721, hsa-mir-22, hsa-mir-550a-3, hsa-mir-3661, hsa-mir-4499, hsa-mir-5787, hsa-mir-4737, hsa-mir-181a-2, hsa-mir-3657,
hsa-mir-4784, hsa-mir-630, hsa-mir-10523, hsa-mir-4260, hsa-mir-5010, hsa-mir-10398, hsa-mir-3190, hsa-mir-7706, hsa-mir-3652, hsa-mir-3671, hsa-mir-548f-5, hsa-mir-4442, hsa-mir-6499, hsa-mir-30d, hsa-mir-658, hsa-mir-320e, hsa-mir-29b-2, hsa-mir-6849, hsa-mir-15a, hsa-mir-1302-3, hsa-mir-3684, hsa-mir-563, hsa-mir-3925, hsa-mir-219a-1, hsa-mir-6800,
hsa-mir-6843, hsa-mir-1234, hsa-mir-626, hsa-mir-1301, hsa-mir-30b, hsa-mir-5702, hsa-mir-1227, hsa-mir-6845, hsa-mir-6777, hsa-mir-6870, hsa-mir-6776, hsa-mir-4734, hsa-mir-483, hsa-mir-3191, hsa-mir-8065, hsa-mir-3941, hsa-mir-5188, hsa-mir-548am, hsa-mir-3153, hsa-mir-3620, hsa-mir-6504, hsa-mir-5004, hsa-mir-3678, hsa-mir-4756, hsa-mir-6724-1,
hsa-mir-6775, hsa-mir-6808, hsa-mir-3648-2, hsa-mir-760, hsa-mir-6809, hsa-mir-6835, hsa-mir-3614, hsa-mir-6812, hsa-mir-661, hsa-mir-9-2, hsa-mir-6871, hsa-mir-3913-1, hsa-mir-5682, hsa-mir-548at, hsa-mir-4639, hsa-mir-548aq, hsa-mir-6864, hsa-mir-4257, hsa-mir-12130, hsa-mir-1914, hsa-mir-580, hsa-mir-4635, hsa-mir-5584, hsa-mir-4800, hsa-mir-567,
hsa-mir-4797, hsa-mir-5696, hsa-mir-1237, hsa-mir-4520-1, hsa-mir-6085, hsa-mir-10392, hsa-mir-2116, hsa-mir-3666, hsa-mir-670, hsa-mir-1305, hsa-mir-3161, hsa-mir-3134, hsa-mir-4492, hsa-mir-4764, hsa-mir-4706, hsa-mir-4648, hsa-mir-568, hsa-mir-4726, hsa-mir-4793, hsa-mir-101-1, hsa-mir-3915, hsa-mir-623, hsa-mir-647, hsa-mir-942, hsa-mir-1910,
hsa-mir-202, hsa-mir-6529, hsa-mir-7110, hsa-mir-6124, hsa-mir-6859-4, hsa-mir-718, hsa-mir-3665, hsa-mir-204, hsa-mir-1289-1, hsa-mir-4741, hsa-mir-4697, hsa-mir-491, hsa-mir-548ag-2, hsa-mir-3188, hsa-mir-657, hsa-mir-3609, hsa-mir-6860, hsa-mir-548ac, hsa-mir-146b, hsa-mir-4520-2, hsa-mir-12114, hsa-mir-6730, hsa-mir-4521, hsa-mir-5684, hsa-mir-486-1,
hsa-mir-769, hsa-mir-4673, hsa-mir-7157, hsa-mir-550a-2, hsa-mir-766, hsa-mir-639, hsa-mir-6724-4, hsa-mir-8078, hsa-mir-1255b-2, hsa-mir-3135a, hsa-mir-582, hsa-mir-6780a, hsa-mir-3197, hsa-mir-4297, hsa-mir-3619, hsa-mir-7155, hsa-mir-15b, hsa-mir-7854, hsa-mir-4519

Level 2: binding at a promoter supported by high-throughput data (238):
hsa-mir-559, hsa-mir-4422, hsa-mir-24-1, hsa-mir-3140, hsa-mir-3128, hsa-mir-1255a, hsa-mir-6125, hsa-mir-1293, hsa-mir-578, hsa-mir-7855, hsa-mir-4691, hsa-mir-4306, hsa-mir-106b, hsa-mir-6818, hsa-mir-378e, hsa-mir-3944, hsa-mir-2861, hsa-mir-566, hsa-mir-4263, hsa-mir-6755, hsa-mir-4748, hsa-mir-4312, hsa-mir-548k, hsa-mir-1238, hsa-mir-638,
hsa-mir-6855, hsa-mir-320a, hsa-mir-6842, hsa-mir-183, hsa-mir-6793, hsa-mir-3158-1, hsa-mir-6859-3, hsa-mir-5692b, hsa-mir-4653, hsa-mir-637, hsa-mir-4659a, hsa-mir-132, hsa-mir-612, hsa-mir-4434, hsa-mir-3651, hsa-mir-6773, hsa-mir-6859-1, hsa-mir-4439, hsa-mir-3146, hsa-mir-27b, hsa-mir-548h-3, hsa-mir-6874, hsa-mir-4701, hsa-mir-664a, hsa-mir-7109,
hsa-mir-3692, hsa-mir-2278, hsa-mir-211, hsa-mir-659, hsa-mir-4799, hsa-mir-6732, hsa-mir-6727, hsa-mir-6889, hsa-mir-589, hsa-mir-4515, hsa-mir-6070, hsa-mir-4709, hsa-mir-2277, hsa-mir-3194, hsa-mir-3198-2, hsa-mir-6823, hsa-mir-4671, hsa-mir-200c, hsa-mir-6778, hsa-mir-1199, hsa-mir-1203, hsa-mir-3960, hsa-mir-6838, hsa-mir-548c, hsa-mir-6806,
hsa-mir-941-5, hsa-mir-1289-2, hsa-mir-6512, hsa-mir-4511, hsa-mir-4664, hsa-mir-210, hsa-mir-4470, hsa-mir-5697, hsa-mir-4512, hsa-mir-31, hsa-mir-3926-1, hsa-mir-632, hsa-mir-4485, hsa-mir-941-2, hsa-mir-4666a, hsa-mir-3653, hsa-mir-544b, hsa-mir-548f-3, hsa-mir-3179-1, hsa-mir-3200, hsa-mir-5094, hsa-mir-200a, hsa-mir-628, hsa-mir-4503, hsa-mir-8063,
hsa-mir-3116-1, hsa-mir-3917, hsa-mir-548l, hsa-mir-5688, hsa-mir-6792, hsa-mir-4498, hsa-mir-6751, hsa-mir-425, hsa-mir-4646, hsa-mir-93, hsa-mir-943, hsa-mir-212, hsa-mir-378g, hsa-mir-5009, hsa-mir-4482, hsa-mir-548ax, hsa-mir-375, hsa-mir-548d-1, hsa-mir-4744, hsa-mir-876, hsa-mir-4761, hsa-mir-4308, hsa-mir-1248, hsa-mir-6769a, hsa-mir-4765,
hsa-mir-6746, hsa-mir-339, hsa-mir-591, hsa-mir-96, hsa-mir-3173, hsa-mir-4632, hsa-mir-6754, hsa-mir-6869, hsa-mir-8066, hsa-mir-4647, hsa-mir-6165, hsa-mir-5006, hsa-mir-7978, hsa-mir-7113, hsa-mir-3179-4, hsa-mir-548a-3, hsa-mir-6756, hsa-mir-941-3, hsa-mir-30e, hsa-mir-6850, hsa-mir-6803, hsa-mir-3656, hsa-mir-3607, hsa-mir-7843, hsa-mir-922,
hsa-mir-6804, hsa-mir-3181, hsa-mir-3682, hsa-mir-3611, hsa-mir-6828, hsa-mir-140, hsa-mir-941-1, hsa-mir-3615, hsa-mir-5690, hsa-mir-5582, hsa-mir-576, hsa-mir-6854, hsa-mir-33a, hsa-mir-548f-1, hsa-mir-554, hsa-mir-941-4, hsa-mir-3170, hsa-mir-556, hsa-mir-1307, hsa-mir-550a-1, hsa-mir-6802, hsa-mir-4724, hsa-mir-200b, hsa-mir-6766, hsa-mir-4771-2,
hsa-mir-1302-11, hsa-mir-23b, hsa-mir-4320, hsa-mir-4787, hsa-mir-6717, hsa-mir-1913, hsa-mir-1539, hsa-mir-548ar, hsa-mir-6763, hsa-mir-3936, hsa-mir-5706, hsa-mir-141, hsa-mir-6836, hsa-mir-1284, hsa-mir-1224, hsa-mir-3150a, hsa-mir-25, hsa-mir-8055, hsa-mir-600, hsa-mir-4795, hsa-mir-1343, hsa-mir-1266, hsa-mir-4473, hsa-mir-6081, hsa-mir-182,
hsa-mir-191, hsa-mir-4317, hsa-mir-3940, hsa-mir-6794, hsa-mir-605, hsa-mir-6814, hsa-mir-4504, hsa-mir-551a, hsa-mir-6515, hsa-mir-4758, hsa-mir-6719, hsa-mir-429, hsa-mir-4474, hsa-mir-5000, hsa-mir-6876, hsa-mir-2110, hsa-mir-6735, hsa-mir-95, hsa-mir-6840, hsa-mir-4254, hsa-mir-6882, hsa-mir-30c-1, hsa-mir-6509, hsa-mir-7974, hsa-mir-548o-2,
hsa-mir-6765, hsa-mir-1278, hsa-mir-873, hsa-mir-3162, hsa-mir-5089, hsa-mir-641, hsa-mir-579, hsa-mir-4453, hsa-mir-598, hsa-mir-3691, hsa-mir-4654, hsa-mir-3654, hsa-mir-562
